Transcription factor: TSHZ2 (teashirt zinc finger homeobox 2)
Species: Homo sapiens
Database: ChEA3, GTEx co-expression library
Content: the 300 genes whose expression follows the factor's most closely across GTEx samples

Co-expressed genes (300):
SPRY1, GNG11, DIPK2B, CYYR1, ANGPTL2, ADGRL4, LRRN4CL, ROBO3, WNT11, FGF10, MMRN2, C1S, ABCA9, PODN, TGFBR3, BST2, OLFML1, FAM241A, NFIB, CD34, ZNF117, TTC28, CLSTN2, MYCT1, TBC1D2B,
CXCL12, CPXM1, HOXD3, MED12, GAS1, LEPROT, CALHM2, LINC02237, TNXB, TSPAN4, RYK, PML, ABCA10, STK3, NFATC4, STEAP4, VAT1, HOXD8, EBF3, BOC, MPZL1, ARHGEF15, FGF10-AS1, TMEM135, ABCA6,
LXN, RPS20, NRP1, SYTL4, SERPINF1, PLSCR4, TPT1, PHF3, DPT, RAB3IL1, CD36, INHBB, RAPGEF3, SOX17, EBF1, RPL23, TIE1, ADCY4, ZNF354B, HID1-AS1, IGF2, UBE2Q2P1, SMAD5, COL15A1, PROCR,
NPHP3, SNX9, AGTR1, LINC01140, GARRE1, CFD, RPL10, TCF7L1, RBMS1, CD300LG, SULF2, DIO3OS, DCN, C1R, SERPING1, KCTD12, GLI3, LDB2, WT1-AS, DDR2, HDAC7, HOXD4, NR1H3, SRSF3, PDGFRA,
PDGFRL, PALMD, ABCD4, FGD5, ELK3, TMEM255B, IGFBP4, LRRC8C, ISLR, NACC1, ARNT, LAPTM4A, RPL5, CACHD1, GABPA, RNASE4, RIPOR3, ARRDC3, PPARG, TGFBR2, DAB2, EVC2, RBP7, ADAMTS5, C7,
RPS8, FBXL7, ARL15, LHFPL6, MCC, ADRA2A, GATAD1, MEST, CYBRD1, SRPX, CNTLN, HIC1, APOL3, CSAD, EMCN, BTNL9, ZNF160, CCDC50, C3, NEURL1B, CD209, DENND4C, PDGFRB, TCF4, ZFP36L1,
RPL3, ARHGAP29, NR2F2, SGCE, RPL7, ANKRD29, ERV3-1, H6PD, TSHZ3, LHFPL2, CDON, LYVE1, FABP4, IGFBP5, GSN, ITIH5, LUM, GSC, PEX11B, SHE, NOSTRIN, TCEAL9, ECM2, SOX4, PEAR1,
ECSCR, SP3, SEC11A, SH3D19, SLFN11, RHOJ, SNTB2, NOTCH4, FAM124B, MDFIC, ALDH1A3, DLL4, RPL35A, CYGB, EIPR1, C6orf136, LIMA1, CRTAP, ABCB5, TACR1, TNS2, AVPR2, MRTFB, OSR2, WT1,
MEOX1, MORC4, PYROXD2, SEMA3G, ASAP3, TULP3, ADH1B, CCDC178, FGF7, EPHB4, PCSK5, TRIB2, TM4SF1, RPL13A, MAN1A1, LVRN, TXLNG, MIEN1, VGLL4, JUN, RAI2, DDA1, RABL6, CPZ, SLIT3,
KAT2A, TUSC2, SPATA2, POGLUT3, SEMA3C, RARRES1, EEF1A1, RAMP2-AS1, RPS6, CD46, SRSF4, GFPT2, GNS, HSPA12B, SH3PXD2B, PGM5P4-AS1, BMP6, FAM162B, PLEKHG1, PPIL4, PLTP, ABCA1, EBF2, RPL9, ODF2L,
UBE2M, LINC02360, RPL11, TTLL3, HOXB-AS1, SRPX2, ARV1, JAM2, TRIM4, TLR3, ROBO4, SLC8B1, ZNF366, RPL22, GABRE, RERG, SWAP70, ADGRA2, VEGFC, LINC02202, KLF11, ZNF548, VWF, YKT6, HGSNAT,
RBMS3, ST13, NR2F2-AS1, RNF217, DCUN1D3, AADACL4, PLXND1, HCAR1, REM1, MT-ND2, OSMR, PRKAR2B, BNC2, LZTS2, ANAPC15, TM4SF18, MEOX2, CDKN1C, GOLGA6L4, CAMKMT, HNMT, ACCS, TCF7L2, EIF3E, ACKR1
